Organism: Homo sapiens
Source: Gene Ontology annotations
Aspect: biological process
Evidence codes: IBA biological aspect of ancestor; IDA direct assay; IEA electronic annotation; IMP mutant phenotype; ISS sequence or structural similarity

Genes annotated directly (15):
- FFAR2 (free fatty acid receptor 2): involved in, ISS; IEA
- ANGPTL3 (angiopoietin like 3): involved in, IDA PMID:12565906
- CIDEC (cell death inducing DFFA like effector c): involved in, IDA PMID:18334488; IDA PMID:23399566; IBA; IEA
- CAV1 (caveolin 1): involved in, ISS
- PLIN3 (perilipin 3): involved in, IDA PMID:34077757; IBA
- DGAT2 (diacylglycerol O-acyltransferase 2): involved in, ISS; IEA
- DGAT1 (diacylglycerol O-acyltransferase 1): involved in, ISS; IEA
- CIDEA (cell death inducing DFFA like effector a): involved in, IDA PMID:19843876; IDA PMID:26118629; IEA; ISS; 2 more
- BSCL2: involved in, IMP PMID:19278620; IEA; IBA
- APOC4 (apolipoprotein C4): acts upstream of, IMP PMID:18809223 | involved in, IBA
- CD36 (CD36 molecule (CD36 blood group)): involved in, IMP PMID:10772654; IBA; IEA
- PLIN2 (perilipin 2): involved in, IDA PMID:34077757; IBA
- ADIG (adipogenin): involved in, ISS
- PLIN5 (perilipin 5): involved in, IBA; IEA
- CIDEB (cell death inducing DFFA like effector b): involved in, IBA; IEA

Genes annotated directly: involved in, IEA (7):
CRY1, CRY2, FITM1, FITM2, LDAH, LRAT, NRIP1

Further genes annotated to more specific terms (16):
- SOAT1 (sterol O-acyltransferase 1)
- SMIM22 (small integral membrane protein 22)
- DAB2IP (DAB2 interacting protein)
- PLA2G4C (phospholipase A2 group IVC)
- ZFYVE1 (zinc finger FYVE-type containing 1)
- SQLE (squalene epoxidase)
- LDAF1
- AUP1
- MOSPD2 (motile sperm domain containing 2)
- CDS1 (CDP-diacylglycerol synthase 1)
- RNF213 (ring finger protein 213)
- APOE (apolipoprotein E)
- STARD4
- RAB40C (RAB40C, member RAS oncogene family)
- CDS2 (CDP-diacylglycerol synthase 2)
- PISD (phosphatidylserine decarboxylase)

GO term: lipid storage
The accumulation and maintenance in cells or tissues of lipids, compounds soluble in organic solvents but insoluble or sparingly soluble in aqueous solvents. Lipid reserves can be accumulated during early developmental stages for mobilization and utilization at later stages of development.
Identifier: GO:0019915
Synonyms: lipid retention; retention of lipids; sequestration of lipids; storage of lipids
Parent terms: is a nutrient storage
Child terms with annotated genes: lipid transport involved in lipid storage (2); cholesterol storage (2); lipid droplet formation (17)
